# abnormal cellular response to nitrogen starvation

Organism: Schizosaccharomyces pombe
Source: PomBase single-locus phenotype annotations

A stress response phenotype in which the response to nitrogen starvation is abnormal.

Genes whose perturbation gives this phenotype (6):
- igo1 (serine/threonine protein phosphatase inhibitor Igo1): igo1delta (deletion, Other) PMID:26776736; igo1-S64A (amino_acid_mutation, Not assayed or wild type, Other) PMID:26776736
- ppk18 (serine/threonine protein kinase Ppk18): ppk18delta (deletion, Other) PMID:26776736
- rhb1 (Rheb GTPase Rhb1): rhb1-V17A (amino_acid_mutation, Not assayed or wild type, microscopy) PMID:19620394
- ssp1 (calcium/calmodulin-dependent (CaMKK) protein kinase Ssp1): ssp1delta (deletion, microscopy) PMID:10233158
- sty1 (mitogen-activated protein kinase Sty1): sty1delta (deletion, microscopy) PMID:10233158
- tsc2 (Rheb GAP, tuberin Tsc2): tsc2delta (deletion, microscopy) PMID:19620394

Further genes annotated to more specific terms (67):
atf1, atf21, atg11, atg7, cdr1, cdr2, cek1, cgs2, cpc2, end4, erh1, fhl1, fkh1, fkh2, fnx1, gad8, gaf1, gcn2, isp6, ksg1, lsc1, lsg1, lsk1, mcs4, mei4,
nuc2, par1, pas1, pat1, pcf1, pcf2, pcr1, plo1, pmk1, pmp1, pop1, pop2, prr1, ptc4, puc1, pyp2, rcd1, reb1, rep2, rgs1, rum1, sal3, snf21, srk1, srw1,
ssp2, ste11, ste13, tif211, tip41, tor1, tor2, tsc1, vam6, vps11, wee1, win1, wis1, wis4, wsp1, ypt5, zfs1

Identifier: FYPO:0000152
Synonyms: abnormal cellular response to nitrogen depletion; abnormal cellular response to nitrogen deprivation
Parent terms: is a abnormal cellular response to starvation
Child terms with annotated genes: abnormal mitotic cell cycle arrest in response to nitrogen starvation (71)
